Haemophilus influenzae Rd KW20: curated Gene Ontology annotations
Source: UniProt-GOA
Evidence codes: EXP inferred from experiment; IDA direct assay; IEP expression pattern; IMP mutant phenotype; IPI physical interaction; ISS sequence or structural similarity

Gram-negative-bacterium-type cell wall (cellular component, GO:0009276)
- wecA (Undecaprenyl-phosphate alpha-N-acetylglucosaminyl 1-phosphate transferase): located in, ISS
- ftsX (Cell division protein FtsX): located in, ISS

cell outer membrane (cellular component, GO:0009279)
- ompA (Outer membrane protein P5): located in, EXP PMID:6603458
- dolP (Outer membrane lipoprotein DolP): located in, ISS
- tama (Translocation and assembly module subunit TamA): located in, ISS
- mlaA (Intermembrane phospholipid transport system lipoprotein MlaA): located in, ISS
- HI_0996 (Surface lipoprotein assembly modifier 2): located in, ISS
- HI_0974 (Surface lipoprotein assembly modifier 1): located in, ISS
- tbpB (Transferrin-binding protein B): located in, ISS

cell surface (cellular component, GO:0009986)
- tbpB: located in, ISS

cytoplasm (cellular component, GO:0005737)
- nanQ (N-acetylneuraminate anomerase): located in, ISS
- fabB (3-oxoacyl-[acyl-carrier-protein] synthase 1): located in, ISS
- hemW (Heme chaperone HemW): located in, ISS
- gdhA (NADP-specific glutamate dehydrogenase): located in, ISS
- metC (Cystathionine beta-lyase): located in, ISS
- frmA (S-(hydroxymethyl)glutathione dehydrogenase): located in, ISS
- mdaB (NADPH:quinone oxidoreductase MdaB): located in, ISS
- dnaN (Beta sliding clamp): located in, ISS
- rne (Ribonuclease E): located in, EXP PMID:22509045
- nrdG (Anaerobic ribonucleoside-triphosphate reductase-activating protein): located in, ISS
- sdhE (FAD assembly factor SdhE): located in, ISS
- uup-B (ATP-binding protein Uup-like): located in, ISS
- eda (2-dehydro-3-deoxy-phosphogluconate aldolase): located in, ISS
- rluD (Ribosomal large subunit pseudouridine synthase D): located in, ISS
- pheA (Bifunctional chorismate mutase/prephenate dehydratase): located in, ISS
- udp (Uridine phosphorylase): located in, ISS
- mlaB (Intermembrane phospholipid transport system binding protein MlaB): located in, ISS
- ampD (1,6-anhydro-N-acetylmuramyl-L-alanine amidase AmpD): located in, ISS
- gor (Glutathione reductase): located in, ISS
- suhB (Nus factor SuhB): located in, ISS
- pflB (Formate acetyltransferase): located in, ISS
- glnA (Glutamine synthetase): located in, ISS
- rng (Ribonuclease G): located in, ISS
- lpxH (UDP-2,3-diacylglucosamine hydrolase): located in, EXP PMID:23897835

extracellular region (cellular component, GO:0005576)
- oapA (Opacity-associated protein OapA): located in, EXP PMID:8559074

periplasmic space (cellular component, GO:0042597)
- oppA (Periplasmic oligopeptide-binding protein OppA): located in, ISS
- thiB (Thiamine-binding periplasmic protein): located in, ISS
- rbsB (Ribose import binding protein RbsB): located in, ISS
- mlaC (Intermembrane phospholipid transport system binding protein MlaC): located in, ISS
- znuA (High-affinity zinc uptake system protein ZnuA): located in, ISS
- napG (Ferredoxin-type protein NapG): located in, ISS

plasma membrane (cellular component, GO:0005886)
- dgkA (Diacylglycerol kinase): located in, ISS
- thiP (Thiamine transport system permease protein ThiP): located in, ISS
- fruA (PTS system fructose-specific EIIB'BC component): located in, ISS
- frdB (Fumarate reductase iron-sulfur subunit): located in, ISS
- degS (Serine endoprotease DegS): located in, ISS
- uraA (Probable uracil permease): located in, ISS
- sdaC (Serine transporter SdaC): located in, ISS
- ppx (Putative exopolyphosphatase): located in, ISS
- rbsC (Ribose import permease protein RbsC): located in, ISS
- mlaF (Intermembrane phospholipid transport system ATP-binding protein MlaF): located in, ISS
- focA (Formate channel FocA): located in, ISS
- cydC (Glutathione/L-cysteine transport system ATP-binding/permease protein CydC): located in, ISS
- dcuB (Anaerobic C4-dicarboxylate transporter DcuB): located in, ISS
- rne: located in, EXP PMID:22509045
- oppF (Oligopeptide transport ATP-binding protein OppF): located in, ISS
- tolA (Tol-Pal system protein TolA): located in, ISS
- molC (Molybdate import ATP-binding protein MolC): located in, EXP PMID:17158291
- apbE (FAD:protein FMN transferase): located in, ISS
- fucP (L-fucose-proton symporter): located in, ISS
- oppC (Oligopeptide transport system permease protein OppC): located in, ISS
- ppiD (Periplasmic chaperone PpiD): located in, ISS
- brnQ (Branched-chain amino acid permease BrnQ): located in, ISS
- mlaD (Intermembrane phospholipid transport system binding protein MlaD): located in, ISS
- zapG (Z-ring associated protein G): located in, ISS
- oppD (Oligopeptide transport ATP-binding protein OppD): located in, ISS
- frdA (Fumarate reductase flavoprotein subunit): located in, ISS
- corA (Magnesium transport protein CorA): located in, ISS
- mglC (Galactose/methyl galactoside import permease protein MglC): located in, ISS
- putP (Sodium/proline symporter): located in, ISS
- ndh (Type II NADH:quinone oxidoreductase): located in, ISS
- pntA (NAD(P) transhydrogenase subunit alpha): located in, ISS
- HI_1253 (Protein HI_1253): located in, ISS
- hofD (Prepilin leader peptidase/N-methyltransferase): located in, ISS
- cdsA (Phosphatidate cytidylyltransferase): located in, ISS
- yajC (Sec translocon accessory complex subunit YajC): located in, ISS
- mlaE (Intermembrane phospholipid transport system permease protein MlaE): located in, ISS
- panF (Sodium/pantothenate symporter): located in, ISS
- HI_0370 (Ancillary SecYEG translocon subunit): located in, ISS
- cydD (Glutathione/L-cysteine transport system ATP-binding/permease protein CydD): located in, ISS
- mscL (Large-conductance mechanosensitive channel): located in, EXP PMID:9632260
- artP (Arginine transport ATP-binding protein ArtP): located in, ISS
- tyrP-B (Tyrosine-specific transport system 2): located in, ISS
- ftsE (Cell division ATP-binding protein FtsE): located in, ISS
- molB (Molybdate import system permease protein MolB): located in, EXP PMID:17158291
- mtr (Tryptophan-specific transport protein): located in, ISS
- tamB (Translocation and assembly module subunit TamB): located in, ISS
- paeA (Polyamine export protein): located in, ISS
- tyrP-A (Tyrosine-specific transport system 1): located in, ISS
- napH (Ferredoxin-type protein NapH): located in, ISS
- glpF (Glycerol uptake facilitator protein): located in, ISS
- oppB (Oligopeptide transport system permease protein OppB): located in, ISS

(R)-2-hydroxyglutarate (NAD+) dehydrogenase activity (molecular function, GO:0120568)
- serA (D-3-phosphoglycerate dehydrogenase): enables, ISS

(R)-2-hydroxyglutarate dehydrogenase activity (molecular function, GO:0051990)
- HI_1163 (D-2-hydroxyglutarate dehydrogenase): enables, ISS

(S)-2-(5-amino-1-(5-phospho-D-ribosyl)imidazole-4-carboxamido) succinate lyase (fumarate-forming) activity (molecular function, GO:0070626)
- purB (Adenylosuccinate lyase): enables, ISS

1-phosphofructokinase activity (molecular function, GO:0008662)
- fruK (1-phosphofructokinase): enables, ISS

2-amino-4-hydroxy-6-hydroxymethyldihydropteridine diphosphokinase activity (molecular function, GO:0003848)
- folK (2-amino-4-hydroxy-6-hydroxymethyldihydropteridine pyrophosphokinase): enables, ISS

2-dehydro-3-deoxy-phosphogluconate aldolase activity (molecular function, GO:0008675)
- eda: enables, ISS

23S rRNA pseudouridine(1911/1915/1917) synthase activity (molecular function, GO:0160140)
- rluD: enables, ISS

23S rRNA pseudouridine(746) synthase activity (molecular function, GO:0160142)
- rluA (Dual-specificity RNA pseudouridine synthase RluA): enables, ISS

3',5'-nucleotide bisphosphate phosphatase activity (molecular function, GO:0097657)
- HI_1400 (5'-3' exoribonuclease): enables, ISS

3'-5' DNA helicase activity (molecular function, GO:0043138)
- recQ (ATP-dependent DNA helicase RecQ): enables, ISS
- recG (ATP-dependent DNA helicase RecG): enables, ISS
- uvrD (DNA helicase II): enables, IDA PMID:25059658

3-deoxy-manno-octulosonate-8-phosphatase activity (molecular function, GO:0019143)
- HI_1679 (3-deoxy-D-manno-octulosonate 8-phosphate phosphatase KdsC): enables, EXP PMID:12639950

3-oxoacyl-[acyl-carrier-protein] reductase (NADPH) activity (molecular function, GO:0004316)
- fabG (3-oxoacyl-[acyl-carrier-protein] reductase FabG): enables, ISS

3-oxoacyl-[acyl-carrier-protein] synthase activity (molecular function, GO:0004315)
- fabB: enables, ISS

4 iron, 4 sulfur cluster binding (molecular function, GO:0051539)
- hemW: enables, ISS

5'-3' DNA helicase activity (molecular function, GO:0043139)
- dnaB (Replicative DNA helicase DnaB): enables, ISS
- yoaA (ATP-dependent DNA helicase YoaA): enables, ISS

5'-deoxyribose-5-phosphate lyase activity (molecular function, GO:0051575)
- sbcB (Exodeoxyribonuclease I): enables, ISS

5-oxoprolinase (ATP-hydrolyzing) activity (molecular function, GO:0017168)
- pxpB (5-oxoprolinase subunit B): enables, ISS
- pxpC (5-oxoprolinase subunit C): enables, ISS

8-oxo-7,8-dihydrodeoxyguanosine triphosphate pyrophosphatase activity (molecular function, GO:0035539)
- mutT (8-oxo-dGTP diphosphatase): enables, ISS

ABC-type L-cysteine transporter activity (molecular function, GO:0033230)
- cydC: enables, ISS
- cydD: enables, ISS

ADP-heptose-lipopolysaccharide heptosyltransferase activity (molecular function, GO:0008713)
- waaF (Lipooligosaccharide heptosyltransferase 2): enables, ISS

AMPylase activity (molecular function, GO:0070733)
- mntA (Probable protein adenylyltransferase MntA): enables, ISS

ATP hydrolysis activity (molecular function, GO:0016887)
- dnaB: enables, ISS
- recQ: enables, ISS
- yoaA: enables, ISS
- uup-B: enables, ISS
- recG: enables, ISS
- HI_1637 (Ras-like GTPase HI_1637): NOT enables, ISS

ATP-dependent diacylglycerol kinase activity (molecular function, GO:0004143)
- dgkA: enables, ISS

ATPase-coupled polar amino acid-transporter activity (molecular function, GO:0015426)
- artP: enables, ISS

Ala-tRNA(Pro) deacylase activity (molecular function, GO:0043906)
- ybaK (Cys-tRNA(Pro)/Cys-tRNA(Cys) deacylase YbaK): enables, IDA PMID:14530268

D-glycero-beta-D-manno-heptose 1,7-bisphosphate 7-phosphatase activity (molecular function, GO:0034200)
- gmhB (D-glycero-beta-D-manno-heptose-1,7-bisphosphate 7-phosphatase): enables, ISS; enables, EXP PMID:25848029

DNA binding (molecular function, GO:0003677)
- HI_1506/HI_1507 (Mu-like prophage FluMu protein gp35): enables, EXP PMID:17400915

FMN adenylyltransferase activity (molecular function, GO:0003919)
- ribF (Bifunctional riboflavin kinase/FMN adenylyltransferase): enables, ISS

GDP binding (molecular function, GO:0019003)
- HI_1637: enables, ISS

GTP binding (molecular function, GO:0005525)
- HI_1637: enables, ISS

GTPase activity (molecular function, GO:0003924)
- HI_1637: enables, ISS

L-alanine:2-oxoglutarate transaminase activity (molecular function, GO:0004021)
- alaA (Glutamate-pyruvate aminotransferase AlaA): enables, ISS

L-glutamate dehydrogenase (NADP+) activity (molecular function, GO:0004354)
- gdhA: enables, ISS

L-ribulose-phosphate 4-epimerase activity (molecular function, GO:0008742)
- sgbE (L-ribulose-5-phosphate 4-epimerase SgbE): enables, ISS

N-acetylglucosamine-6-phosphate deacetylase activity (molecular function, GO:0008448)
- nagA (N-acetylglucosamine-6-phosphate deacetylase): enables, ISS

N-acetyllactosaminide alpha-2,3-sialyltransferase activity (molecular function, GO:0008118)
- lsgB (N-acetyllactosaminide alpha-2,3-sialyltransferase): enables, ISS

N-acetylmuramoyl-L-alanine amidase activity (molecular function, GO:0008745)
- ampD: enables, ISS

N-acetylneuraminate lyase activity (molecular function, GO:0008747)
- nanA (N-acetylneuraminate lyase): enables, EXP PMID:9535696

N6-(1,2-dicarboxyethyl)AMP AMP-lyase (fumarate-forming) activity (molecular function, GO:0004018)
- purB: enables, ISS

NAD binding (molecular function, GO:0051287)
- gapA (Glyceraldehyde-3-phosphate dehydrogenase): enables, ISS

NAD+ binding (molecular function, GO:0070403)
- thrA (Bifunctional aspartokinase/homoserine dehydrogenase): enables, ISS

NADH dehydrogenase (quinone) (non-electrogenic) activity (molecular function, GO:0050136)
- ndh: enables, ISS

NADH dehydrogenase (ubiquinone) (non-electrogenic) activity (molecular function, GO:0120555)
- ndh: enables, ISS

NADP binding (molecular function, GO:0050661)
- pntA: enables, ISS
- fabG: enables, ISS

NADPH dehydrogenase (quinone) activity (molecular function, GO:0008753)
- mdaB: enables, ISS

S-(hydroxymethyl)glutathione dehydrogenase (NAD+) activity (molecular function, GO:0106322)
- frmA: enables, ISS

S-(hydroxymethyl)glutathione dehydrogenase (NADP+) activity (molecular function, GO:0106321)
- frmA: enables, ISS

S-methyl-5-thioadenosine phosphorylase activity (molecular function, GO:0017061)
- pgeF (Peptidoglycan editing factor PgeF): enables, ISS

S-nitrosoglutathione reductase (NADH) activity (molecular function, GO:0080007)
- frmA: enables, ISS

UDP-2,3-diacylglucosamine hydrolase activity (molecular function, GO:0008758)
- lpxH: enables, IDA PMID:23897835

UDP-glucose:hexose-1-phosphate uridylyltransferase activity (molecular function, GO:0008108)
- galT (Galactose-1-phosphate uridylyltransferase): enables, ISS

acetate CoA-transferase activity (molecular function, GO:0008775)
- atoA (Acetate CoA-transferase subunit beta): enables, ISS
- atoD (Acetate CoA-transferase subunit alpha): enables, ISS

adenosine deaminase activity (molecular function, GO:0004000)
- pgeF: enables, ISS

alcohol dehydrogenase (NAD+) activity (molecular function, GO:0004022)
- frmA: enables, ISS

arsenate reductase (glutaredoxin) activity (molecular function, GO:0008794)
- arsC (Arsenate reductase): enables, ISS

aspartate ammonia-lyase activity (molecular function, GO:0008797)
- aspA (Aspartate ammonia-lyase): enables, ISS; enables, IDA PMID:9092705

aspartate kinase activity (molecular function, GO:0004072)
- thrA: enables, ISS

aspartate-semialdehyde dehydrogenase (NADP+) activity (molecular function, GO:0004073)
- asd (Aspartate-semialdehyde dehydrogenase): enables, EXP PMID:12071715; enables, EXP PMID:15272161

aspartic-type endopeptidase activity (molecular function, GO:0004190)
- hofD: enables, ISS

biotin carboxylase activity (molecular function, GO:0004075)
- accC (Biotin carboxylase): enables, ISS

carbamate kinase activity (molecular function, GO:0008804)
- arcC (Carbamate kinase): enables, ISS

carbonate dehydratase activity (molecular function, GO:0004089)
- can (Carbonic anhydrase 2): enables, IDA PMID:16584170

choline-phosphate cytidylyltransferase activity (molecular function, GO:0004105)
- licC (Choline-phosphate cytidylyltransferase): enables, ISS

chorismate mutase activity (molecular function, GO:0004106)
- pheA: enables, ISS

cobalt ion binding (molecular function, GO:0050897)
- dapE (Succinyl-diaminopimelate desuccinylase): enables, IDA PMID:26186504

cysteine-S-conjugate beta-lyase activity (molecular function, GO:0047804)
- metC: enables, ISS

dTDP-glucose 4,6-dehydratase activity (molecular function, GO:0008460)
- rffG (dTDP-glucose 4,6-dehydratase): enables, ISS

diaminopimelate epimerase activity (molecular function, GO:0008837)
- dapF (Diaminopimelate epimerase): enables, EXP PMID:10194362

dihydrofolate synthase activity (molecular function, GO:0008841)
- folC (Dihydrofolate synthase/folylpolyglutamate synthase): enables, ISS

dihydrolipoyllysine-residue succinyltransferase activity (molecular function, GO:0004149)
- sucB (Dihydrolipoyllysine-residue succinyltransferase component of 2-oxoglutarate dehydrogenase complex): enables, ISS

enoyl-[acyl-carrier-protein] reductase (NADH) activity (molecular function, GO:0004318)
- fabI (Enoyl-[acyl-carrier-protein] reductase [NADH] FabI): enables, ISS

exopolyphosphatase activity (molecular function, GO:0004309)
- ppx: enables, ISS

fatty acyl-CoA hydrolase activity (molecular function, GO:0047617)
- tesB (Acyl-CoA thioesterase 2): enables, ISS

flavin transferase activity (molecular function, GO:7770036)
- apbE: enables, ISS

formate C-acetyltransferase activity (molecular function, GO:0008861)
- pflB: enables, ISS

fucose:proton symporter activity (molecular function, GO:0015535)
- fucP: enables, ISS

glucose-6-phosphate 1-epimerase activity (molecular function, GO:0047938)
- HI_1317 (Putative glucose-6-phosphate 1-epimerase): enables, ISS

glutamine synthetase activity (molecular function, GO:0004356)
- glnA: enables, ISS

glutathione-disulfide reductase (NADPH) activity (molecular function, GO:0004362)
- gor: enables, ISS

glyceraldehyde-3-phosphate dehydrogenase (NAD+) (phosphorylating) activity (molecular function, GO:0004365)
- gapA: enables, ISS

glycerol kinase activity (molecular function, GO:0004370)
- glpK (Glycerol kinase): enables, ISS

glycyl-radical enzyme activating activity (molecular function, GO:0043364)
- HI_0520 (Putative glycyl-radical enzyme activating enzyme HI_0520): enables, ISS
- nrdG: enables, ISS

guanine phosphoribosyltransferase activity (molecular function, GO:0052657)
- hpt (Hypoxanthine phosphoribosyltransferase): enables, ISS

homoserine O-acetyltransferase activity (molecular function, GO:0004414)
- metXA (Homoserine O-acetyltransferase): enables, IDA PMID:10913262; enables, EXP PMID:28581482

homoserine dehydrogenase activity (molecular function, GO:0004412)
- thrA: enables, ISS

hydroxyacylglutathione hydrolase activity (molecular function, GO:0004416)
- gloC (Hydroxyacylglutathione hydrolase GloC): enables, ISS

hypoxanthine phosphoribosyltransferase activity (molecular function, GO:0004422)
- hpt: enables, ISS

identical protein binding (molecular function, GO:0042802)
- dapE: enables, IDA PMID:20138056
- trmL (tRNA (cytidine(34)-2'-O)-methyltransferase): enables, IPI with UniProtKB:P44868 PMID:17223537; enables, IPI with UniProtKB:P44868 PMID:19015517
- glpG (Rhomboid protease GlpG): enables, IPI with UniProtKB:P44783 PMID:25009246
- fabI: enables, ISS
- tehA (Tellurite resistance protein TehA homolog): enables, IPI with UniProtKB:P44741 PMID:20981093
- uvrD: enables, IPI with UniProtKB:Q02322 PMID:22500516

inorganic triphosphate phosphatase activity (molecular function, GO:0050355)
- HI_1598 (Inorganic triphosphatase): enables, ISS

inositol monophosphate phosphatase activity (molecular function, GO:0052834)
- suhB: enables, ISS

lipopolysaccharide heptosyltransferase activity (molecular function, GO:0008920)
- opsX (Lipopolysaccharide core heptosyltransferase OpsX): enables, IDA PMID:16109967

long-chain fatty acid-CoA ligase activity (molecular function, GO:0004467)
- fadD (Long-chain-fatty-acid--CoA ligase): enables, ISS

mRNA dihydrouridine synthase activity (molecular function, GO:0106414)
- rdsA (Ribosomal RNA dihydrouridine synthase): enables, ISS

magnesium ion binding (molecular function, GO:0000287)
- wecA: enables, ISS
- sbcB: enables, ISS
- gmhB: enables, ISS

manganese ion binding (molecular function, GO:0030145)
- wecA: enables, ISS
- lpxH: enables, IDA PMID:23897835

methylenetetrahydrofolate reductase (NADH) activity (molecular function, GO:0106312)
- metF (5,10-methylenetetrahydrofolate reductase): enables, ISS

molecular adaptor activity (molecular function, GO:0060090)
- napB (Periplasmic nitrate reductase, electron transfer subunit): enables, EXP PMID:14528294

molybdate ion binding (molecular function, GO:0030973)
- HI_1525 (Putative binding protein HI_1525): enables, ISS
- modA (Molybdate-binding protein ModA): enables, ISS

oxoglutarate dehydrogenase (succinyl-transferring) activity (molecular function, GO:0004591)
- sucA (2-oxoglutarate dehydrogenase E1 component): enables, ISS

peptidoglycan glycosyltransferase activity (molecular function, GO:0008955)
- mrcB (Penicillin-binding protein 1B): enables, ISS
- mrcA (Penicillin-binding protein 1A): enables, ISS

phosphatidate cytidylyltransferase activity (molecular function, GO:0004605)
- cdsA: enables, ISS

phosphoenolpyruvate-protein phosphotransferase activity (molecular function, GO:0008965)
- ptsI (Phosphoenolpyruvate-protein phosphotransferase): enables, ISS

phosphoglycerate dehydrogenase activity (molecular function, GO:0004617)
- serA: enables, ISS

phosphotransferase activity, for other substituted phosphate groups (molecular function, GO:0016780)
- wecA: enables, ISS

potassium channel activity (molecular function, GO:0005267)
- trkH (Trk system potassium uptake protein TrkH): enables, ISS

potassium ion binding (molecular function, GO:0030955)
- trkH: enables, ISS

prephenate dehydratase activity (molecular function, GO:0004664)
- pheA: enables, ISS

proline:sodium symporter activity (molecular function, GO:0005298)
- putP: enables, ISS

protein binding (molecular function, GO:0005515)
- molA (Molybdate-binding protein MolA): enables, IPI with UniProtKB:Q57130 PMID:20173761
- molC: enables, IPI with UniProtKB:Q57130 PMID:20173761
- hslV (ATP-dependent protease subunit HslV): enables, IPI with UniProtKB:P43773 PMID:11106733; enables, IPI with UniProtKB:P43773 PMID:12054822; enables, IPI with UniProtKB:P43773 PMID:12823960
- hslU (ATP-dependent protease ATPase subunit HslU): enables, IPI with UniProtKB:P43772 PMID:11106733; enables, IPI with UniProtKB:P43772 PMID:12054822; enables, IPI with UniProtKB:P43772 PMID:12823960
- aspA: enables, IPI with UniProtKB:P00747 PMID:9092705
- molB: enables, IPI with UniProtKB:P44206 PMID:20173761; enables, IPI with UniProtKB:Q57399 PMID:20173761

protein dimerization activity (molecular function, GO:0046983)
- pntA: enables, ISS

protein homodimerization activity (molecular function, GO:0042803)
- dapE: enables, IDA PMID:20138056

protein-phosphocysteine-D-fructose-phosphotransferase system transporter activity (molecular function, GO:0090582)
- fruA: enables, ISS

riboflavin kinase activity (molecular function, GO:0008531)
- ribF: enables, ISS

serine-type D-Ala-D-Ala carboxypeptidase activity (molecular function, GO:0009002)
- mrcB: enables, ISS
- mrcA: enables, ISS

serine-type endopeptidase activity (molecular function, GO:0004252)
- degS: enables, ISS

shikimate 3-dehydrogenase (NADP+) activity (molecular function, GO:0004764)
- sdhL (Shikimate dehydrogenase-like protein HI_0607): enables, EXP PMID:15735308

single-stranded DNA 3'-5' DNA exonuclease activity (molecular function, GO:0008310)
- sbcB: enables, ISS

single-stranded DNA binding (molecular function, GO:0003697)
- sbcB: enables, ISS

site-specific DNA-methyltransferase (adenine-specific) activity (molecular function, GO:0009007)
- hsdM (Type I restriction enzyme HindI methylase subunit): enables, EXP PMID:4591672

succinate dehydrogenase (quinone) activity (molecular function, GO:0008177)
- frdB: enables, ISS
- frdA: enables, ISS

succinate:fumarate antiporter activity (molecular function, GO:0005469)
- dcuB: enables, ISS

succinyl-diaminopimelate desuccinylase activity (molecular function, GO:0009014)
- dapE: enables, IDA PMID:12962500; enables, IDA PMID:18712420; enables, IDA PMID:26186504

tRNA (L-threonylcarbamoyladenosine(37)-C2) methyltransferase activity (molecular function, GO:0089715)
- trmO (tRNA (adenine(37)-N6)-methyltransferase): enables, ISS

tRNA binding (molecular function, GO:0000049)
- trmO: enables, ISS

tRNA pseudouridine(32) synthase activity (molecular function, GO:0160151)
- rluA: enables, ISS

tetrahydrofolylpolyglutamate synthase activity (molecular function, GO:0004326)
- folC: enables, ISS

thioredoxin-dependent peroxiredoxin activity (molecular function, GO:0140824)
- tpx (Thiol peroxidase): enables, EXP PMID:9141476
- bcp (Putative peroxiredoxin bcp): enables, ISS

transaldolase activity (molecular function, GO:0004801)
- tal (Transaldolase): enables, ISS

transferase activity (molecular function, GO:0016740)
- HI_0275 (Uncharacterized protein HI_0275): enables, IMP PMID:15466050

type I site-specific deoxyribonuclease activity (molecular function, GO:0009035)
- hsdR (Type I restriction enzyme HindI endonuclease subunit): enables, ISS

uridine phosphorylase activity (molecular function, GO:0004850)
- udp: enables, ISS

zinc ion binding (molecular function, GO:0008270)
- dapE: enables, IDA PMID:20138056; enables, IDA PMID:26186504; enables, IMP PMID:18712420
- can: enables, IDA PMID:16584170
- sgbE: enables, ISS
- gmhB: enables, ISS

D-alanine biosynthetic process (biological process, GO:0030632)
- alaA: involved in, ISS

DNA catabolic process (biological process, GO:0006308)
- sbcB: involved in, ISS

DNA import into cell involved in transformation (biological process, GO:0009290)
- tfoX (DNA transformation protein TfoX): involved in, IMP PMID:1653215

L-glutamate biosynthetic process (biological process, GO:0097054)
- gdhA: involved in, ISS

L-lysine biosynthetic process (biological process, GO:0009085)
- dapE: involved in, IDA PMID:12962500; involved in, IDA PMID:18712420; involved in, IDA PMID:26186504
- thrA: involved in, ISS

L-methionine biosynthetic process (biological process, GO:0071265)
- thrA: involved in, ISS

L-threonine biosynthetic process (biological process, GO:0009088)
- thrA: involved in, ISS

L-threonine metabolic process (biological process, GO:0006566)
- ilvA (L-threonine dehydratase biosynthetic IlvA): involved in, ISS

N-acetylglucosamine catabolic process (biological process, GO:0006046)
- nagA: involved in, ISS

SOS response (biological process, GO:0009432)
- recA (Protein RecA): involved in, IEP PMID:16079351; involved in, EXP PMID:16079351; involved in, IEP PMID:8226674
- lexA (LexA repressor): involved in, EXP PMID:16079351
- HI_1546 (Uncharacterized protein HI_1546): involved in, EXP PMID:16079351
- recN (DNA repair protein RecN): involved in, EXP PMID:16079351
- ruvA (Holliday junction branch migration complex subunit RuvA): involved in, IEP PMID:16079351

carbon utilization (biological process, GO:0015976)
- can: involved in, IDA PMID:16584170

cell division (biological process, GO:0051301)
- ftsX: involved in, ISS

cell wall macromolecule biosynthetic process (biological process, GO:0044038)
- wecA: involved in, ISS

cell wall organization (biological process, GO:0071555)
- wecA: involved in, ISS

cellular response to amino acid stimulus (biological process, GO:0071230)
- tfoX: involved in, IMP PMID:1653215

cellular response to cAMP (biological process, GO:0071320)
- tfoX: involved in, IMP PMID:1653215

cellular response to misfolded protein (biological process, GO:0071218)
- degS: involved in, ISS

cellular response to purine-containing compound (biological process, GO:0071415)
- tfoX: involved in, IEP PMID:23663205

cellular response to starvation (biological process, GO:0009267)
- tfoX: involved in, IMP PMID:17981840; involved in, IMP PMID:1653215

establishment of competence for transformation (biological process, GO:0030420)
- tfoX: involved in, IMP PMID:23663205; involved in, IMP PMID:17981840; involved in, IMP PMID:9244270

fatty acid elongation (biological process, GO:0030497)
- fabG: involved in, ISS
- fabI: involved in, ISS

glycerol metabolic process (biological process, GO:0006071)
- glpK: involved in, ISS

lipopolysaccharide biosynthetic process (biological process, GO:0009103)
- wecA: involved in, ISS
- rffG: involved in, ISS

lipopolysaccharide core region biosynthetic process (biological process, GO:0009244)
- HI_0275: involved in, IMP PMID:15466050

negative regulation of DNA-templated transcription (biological process, GO:0045892)
- lexA: involved in, IEP PMID:16079351; involved in, EXP PMID:16079351; involved in, IEP PMID:8226674

phosphoenolpyruvate-dependent sugar phosphotransferase system (biological process, GO:0009401)
- fruA: involved in, ISS

polysaccharide biosynthetic process (biological process, GO:0000271)
- rffG: involved in, ISS

porphyrin-containing compound biosynthetic process (biological process, GO:0006779)
- hemW: involved in, ISS

positive regulation of DNA-templated transcription (biological process, GO:0045893)
- tfoX: involved in, IMP PMID:9244270

positive regulation of establishment of competence for transformation (biological process, GO:0045809)
- tfoX: involved in, IMP PMID:1653215

positive regulation of plasminogen activation (biological process, GO:0010756)
- aspA: involved in, IDA PMID:9092705

potassium ion transmembrane transport (biological process, GO:0071805)
- trkH: involved in, ISS

protein homotetramerization (biological process, GO:0051289)
- nagA: involved in, ISS

regulation of DNA-templated transcription (biological process, GO:0006355)
- tfoX: involved in, IMP PMID:9244270
- arcA (Aerobic respiration control protein ArcA homolog): involved in, IMP PMID:17542927

tRNA methylation (biological process, GO:0030488)
- trmO: involved in, ISS
